GO term: phosphotransferase activity, phosphate group as acceptor
Species: Saccharomyces cerevisiae S288C
Database: Gene Ontology annotations
Description: Catalysis of the transfer of a phosphorus-containing group from one compound (donor) to a phosphate group (acceptor).
Identifier: GO:0016776
Parent terms: is a transferase activity, transferring phosphorus-containing groups
Child terms with annotated genes: inositol-1,3,4,5,6-pentakisphosphate kinase activity (2); inositol hexakisphosphate kinase activity (2); diphosphoinositol pentakisphosphate kinase activity (2); nucleoside diphosphate kinase activity (2); phosphomevalonate kinase activity (1); phosphomethylpyrimidine kinase activity (3); polyphosphate kinase activity (4); nucleoside triphosphate adenylate kinase activity (1); deoxynucleoside phosphate kinase activity, ATP as phosphate donor (1); nucleoside monophosphate kinase activity (7)
Aspect: molecular function
Evidence codes: IEA electronic annotation

Genes annotated directly (3):
- ADK1 (adenylate kinase ADK1): enables, IEA
- ADK2 (adenylate kinase ADK2): enables, IEA
- URA6 (bifunctional uridylate/adenylate kinase): enables, IEA

Further genes annotated to more specific terms (17):
- KCS1 (inositol polyphosphate kinase KCS1)
- VIP1 (inositol polyphosphate kinase VIP1)
- RAD50 (MRX complex DNA-binding subunit)
- VTC3 (vacuolar transporter chaperone)
- ARG82 (inositol polyphosphate multikinase)
- THI20 (trifunctional hydroxymethylpyrimidine kinase/phosphomethylpyrimidine kinase/thiaminase)
- VTC4 (Vtc4p)
- ERG8 (phosphomevalonate kinase)
- VTC5 (Vtc5p)
- YNK1 (nucleoside diphosphate kinase)
- FAP7 (nucleoside-triphosphatase)
- GUK1 (guanylate kinase)
- CDC8 (bifunctional thymidylate/uridylate kinase)
- MRE11 (MRX complex nuclease subunit)
- VTC2 (vacuolar transporter chaperone)
- THI21 (bifunctional hydroxymethylpyrimidine kinase/phosphomethylpyrimidine kinase)
- THI22 (putative phosphomethylpyrimidine kinase)
